# negative regulation of interferon-beta production

Organism: Canis lupus familiaris
Source: Gene Ontology annotations
Aspect: biological process
Evidence codes: IEA electronic annotation

Any process that stops, prevents, or reduces the frequency, rate, or extent of interferon-beta production.

Genes annotated directly: involved in, IEA (8):
CACTIN, MORC3, PTPRS, PYCARD, REL, RELB, TRAIP, YY1

Identifier: GO:0032688
Synonyms: down regulation of interferon-beta production; down-regulation of interferon-beta production; downregulation of interferon-beta production; negative regulation of IFN-beta production
Parent terms: is a negative regulation of type I interferon production; is a regulation of interferon-beta production
Regulates: negatively regulates interferon-beta production
